Organism: Homo sapiens
Source: miEAA, miRBase Seed family mature

microRNAs (2):
hsa-miR-1238-5p, hsa-miR-4758-5p

microRNA set: UGAGUGG
